PD086221
Homo sapiens, Probes & Drugs

Targets (5):
- CASP3 (caspase 3): biochemical pActivity 6.87
- CASP6 (caspase 6): biochemical pActivity 6.03
- CASP1 (caspase 1): biochemical pActivity 6.24
- CASP8 (caspase 8): biochemical pActivity 6.11
- CASP7 (caspase 7): biochemical pActivity 5.74
